protein geranylgeranylation
Candida tropicalis MYA-3404, Gene Ontology annotations

The covalent attachment of a geranylgeranyl group to a protein.

Identifier: GO:0018344
Synonyms: protein amino acid geranylgeranylation
Parent terms: is a protein prenylation
Aspect: biological process
Evidence codes: IEA electronic annotation

Genes annotated directly (3):
- CDC43 (protein geranylgeranyltransferase type I subunit): acts upstream of or within, IEA
- BET2 (Rab geranylgeranyltransferase): acts upstream of or within, IEA
- RAM2 (bifunctional protein farnesyltransferase/protein geranylgeranyltransferase): acts upstream of or within, IEA
